# cyclin-dependent protein kinase activity (GO:0097472)

Organism: Caenorhabditis elegans
Source: WormEnrichr library GO Molecular Function AutoRIF Predicted zscore
Set type: genes predicted for the term from their co-expression with genes already linked to it

Genes (200):
afd-1 ags-3 agt-2 aho-3 alg-2 arrd-4 asd-1 bath-9 baz-2 bed-1 bet-1 bet-2 C05D9.7 C05E11.3 C06A5.3 C06A6.2 C06B8.7 C09E7.4 C16H3.3 C33A11.2 C52B9.8 C56E6.2 cam-1 capg-1 cbp-1
cdc-14 cdc-25.2 cdl-1 ced-11 ced-4 ceh-20 ceh-27 ceh-38 ceh-58 ceh-86 cfz-2 chd-3 chd-7 chdp-1 citk-1 cls-3 cnt-2 coh-1 csk-1 cst-1 cyk-4 daf-1 daf-19 dcap-2 ddr-2
din-1 dpff-1 dpy-21 dpy-27 dsh-1 ebax-1 EEED8.15 efn-4 egl-26 egl-27 ekl-4 epc-1 exc-4 eya-1 F09C8.2 F12F6.1 F13C5.2 F20C5.6 F31A3.5 F33E2.5 F44F1.6 F46H5.4 F52D10.2 F52G3.1 F53B3.5
F54D5.5 F59C12.3 fbxc-40 fbxc-51 flcn-1 fox-1 gei-4 gid-1 gldi-4 grdn-1 hcp-6 hel-1 hil-3 his-24 hlh-2 hmg-1.1 hmg-1.2 hmp-1 hmr-1 hpk-1 hpl-1 hrpa-1 hst-6 htz-1 igcm-3
ing-3 inx-2 inx-3 irx-1 jhdm-1 jmjd-2 K04G7.1 K10C3.4 kal-1 lag-1 lat-1 ldb-1 let-19 let-418 let-526 let-607 lgl-1 lin-66 lron-11 lsd-1 lsy-12 lsy-2 lsy-22 mab-20 madf-2
mbk-2 mcm-7 mec-8 mel-11 mig-13 mig-14 mix-1 miz-1 mnp-1 mrg-1 nfyb-1 nhr-20 noca-1 nova-1 nra-3 nrd-1 otub-4 panl-3 pbrm-1 pha-4 pig-1 pis-1 pkn-1 pqe-1 pqn-21
R09F10.3 rbr-2 rgs-5 rnp-1 sam-10 sam-4 sdn-1 sel-12 set-16 set-19 skr-21 sor-1 spat-3 sto-1 sup-17 sur-2 swan-2 swsn-1 swsn-3 swsn-4 swsn-7 syd-2 sys-1 T05H4.11 T09B4.5
T22B7.4 T23F11.4 T26C12.3 T28F4.1 tam-1 tcl-2 tol-1 top-1 tres-1 unc-40 unc-71 unc-84 vab-1 W05H9.2 wnk-1 wrm-1 Y42H9AR.4 Y48G1C.12 Y49A10A.2 zen-4 zfp-1 ZK484.3 ZK829.9 ztf-18 ztf-3
